polymyositis
Saccharomyces cerevisiae S288C, Alliance of Genome Resources disease annotations

A myositis that is characterized by muscle weakness affecting both sides of your body.

Identifier: DOID:0080745
Synonyms: idiopathic polymyositis; Multiple Myositis; Myositides, Multiple; polymyositides; polymyositis ossificans
Parent terms: is a autoimmune disease of musculoskeletal system; is a primary immunodeficiency disease; is a myositis
Child terms with annotated genes: dermatomyositis (2)
Evidence codes: IEA electronic annotation

Associated genes (1):
- MLH2 (mismatch repair protein MLH2): implicated via orthology, IEA based on PMS1 (Hsa)

Further genes annotated to more specific terms (1):
ALA1
